Organism: Homo sapiens
Source: GTRD 20.06 (part 2 of 3)
Method: at least one ChIP-seq meta-cluster of the factor in the promoter, -1000 to +100 bp from the transcription start site

Bound genes, continued:
CEACAM7, LRRC37A5P, PSMG1, PTGER4, FER, RPS21, AC009961.1, RPPH1, ANKLE2, NUDCD1, NEK1, LINC03057, XPNPEP3, HNRNPAB, ATAT1, JPT1, XYLT2, ANKMY1, PMM1, TTC1, ABCB9, TMEM115, SNHG7, SSU72-AS1, ATP6V1D,
MXI1, HCG15, AC010761.2, RFXANK, CHSY1, VTA1, TBCK, SENP2, DDX55, GORASP2, MTPAP, YTHDF2, ALG5, MRM1, TMEM205, H2BC21, YJU2, ADAM22, TMEM230, UFC1, USP12, RAB18, TMEM37, EHMT1, MAST4,
ATF6, KDM8, CCNB1IP1, ETFBKMT, ENSG00000279865, RPL39, ENSG00000223349, AC001226.1, AEBP2, HOOK2, NEAT1, TAMM41, AFG2B, RNA5SP183, JAK2, RPL32, CYP26B1, ENSG00000259130, DENR, BCLAF1, EPG5, CPNE1, ANKRD62, MIAT, LASP1,
ENSG00000267751, KIAA1671, DGCR8, MAP3K14, MKRN3, ENSG00000223473, ENSG00000231802, WASHC5, FLII, PTDSS1, PROM2, MT-ND4, EEF1A1, NOL12, HIPK3, ZNF337, BLOC1S2, SDHAP2, CFAP74, FRAS1, ZNF341-AS1, AC098850.2, SZT2, LINC01970, AKR1A1,
SULF2, LAMB3, ENSG00000256514, SNX1, SEPTIN8, TMEM161B, ANKRD16, GNPTAB, ACBD4, GTF2H4, DDX6, EIF2D, LEO1, GTF2H2C, CLDND1, TRIM52, SEPTIN7P13, TMEM214, ERI1, JPX, ENSG00000214369, SAT1, NAT9, PLEKHA8P1, MGC16275,
C5orf15, ASB15-AS1, ENSG00000267140, CHTOP, LIF, AL353708.3, AC023509.3, ITSN1, PSRC1, TRGV7, WWTR1-AS1, TPH2, NCAPH2, FADS2, AGFG1, SNRNP35, RAB2A, ENSG00000234494, RAD50, PIERCE2, SMARCAL1, BAHCC1, ZBED5-AS1, GALNT10, ATAD5,
APTX, GLIS3, TPK1, PHF14, RBM43, COG5, RABGAP1, CISD2, MPPE1, HEATR5B, GTF2I, ENSG00000256028, INPP5K, ALKBH1, CCDC107, CCDC86, ENSG00000255513, LSR, LINC00523, MTRES1, MRPL19, FAM222B, RUFY4, ZNF143, ENSG00000267737,
FRG1CP, SLC17A5, SEPTIN7P2, ENSG00000232788, ENSG00000270607, RIOK1, WHRN, NREP, MED4, TMEM40, ERCC6L2, RPLP1, WDR89, ENSG00000273345, CYRIB, ATF7IP, ATP1B1, H2BC12, COASY, ABLIM1, RTL10, RBPMS, ATP13A1, ABHD17B, THAP1,
PHF13, LGALS1, UBE2H, ZNF594, AC010271.2, NPHP1, PLSCR4, CRISPLD2, PEX3, HSBP1, TMEM94, POLR3D, EHD4, SIDT2, CFAP251, FUT4, TRA2B, SLC44A1, ASAH1, PDCD7, MAPKBP1, FCF1, PHACTR4, TAF11, DNMBP,
SETDB2, HDDC2, SNX14, DEF6, TM2D1, ATP6V1G2-DDX39B, GAN, HNRNPUL2, KPNB1-DT, RPSAP31, LOC101927344, CCT7, CLTB, ZFYVE1, P4HTM, ENSG00000260729, MISFA, ANKRD13C, EPHB4, LBHD1, ZNF37A, SMAD4, AURKA, POLK, SNHG29,
TSC22D1, IZUMO4, CT62, NFKB1, DCUN1D3, ACTR3, RPL6, ZBTB41, BRINP3-DT, PCNP, RPL7A, AP4M1, FANCI, ANP32E, ENSG00000233246, DCLRE1C, LRPAP1, ENSG00000280046, TRAM2-AS1, ZC3H6, PMPCB, INO80, DCAF7, ZNF585B, KHNYN,
ZFHX2, GSPT1, COX10-DT, ENSG00000227398, SNX13, ENSG00000283189, ZSCAN16, AC093620.1, ZNF169, AL627171.1, SNHG12, MIR7153, SLC7A7, CALCA, ENSG00000271741, SMIM13, ZFP36L1, HMGA2, PUM2, TMEM217, RBM18, MIIP, NEURL2, NSMCE1-DT, BTRC,
TOR4A, DR1, NDUFA6, RAG1, UBAP1, TMTC2, RNA5SP482, AC093424.1, MTF2, DPAGT1, ZNF227, DYNLT2B, ZNF672, MT-TH, RNU5A-1, HMBOX1, TIMM22, DRG2, NDUFS4, HCFC2, AC007950.2, JSRP1, DHX16, PPP3CA, ACHE,
RPS16, SEL1L3, ARID1A, PAM, IFI30, TOMM40, PRMT1, DCBLD1, ENSG00000269019, AC069148.1, ADIRF, P2RY1, LINC00173, UBAC2-AS1, ENSG00000262879, CENPP, RNY4P9, AL591222.1, LLPH-DT, H2BC5, ADM, MRPL12, EIF4E2, PARP2, MIR100HG,
DDX18, STPG1, SNX5, ENSG00000253477, LOC124900339, SEMA6A, AL133551.1, CFAP57, CDK12, LMAN2, LGI4, ANAPC13, HADH, ADGRB2, UROD, NUP58, CLK3, CGGBP1, STYX, ZNF230-DT, MMUT, DMAP1, COPS3, RERE, KCTD2,
ADGRL1-AS1, BAZ1B, CLPTM1, GADD45A, UBAP2, MIR4754, AL357033.3, AL357127.1, CFAP69, ATP5MF, AC020910.5, CD68, TAF6, SP110, WDR81, LSM8, ZNF219, Z99774.1, RHBDD3, TUT7, TFIP11, DNAL1, BANF1, ZNF782, DMAC2,
TMCO1, NECAP1, AC108134.2, SDK2, RNPS1, RPL11, HDGF, CHUK, EBNA1BP2, DYRK1A, ZNF33B, PXT1, ENSG00000260233, UBAP2L, ZBTB3, C8orf82, COX14, RPL24, UGDH-AS1, VCP, OSGEPL1, GTF2A2, MTIF2, GULP1, NUDT19,
POLR2I, ENSG00000203441, KDM4B, ENSG00000225173, TUBGCP3, ENSG00000259171, UBE4A, H2BC17, KCNQ1OT1, UBTD1, CNOT9, HEMK1, MRPL46, ING1, AC010336.1, MIR320A, BLZF1, WSB1, AL691482.3, TACC2, UQCRFS1-DT, ZZEF1, THRAP3, ACTL6A, TYK2,
LRRC42, VARS2, WDFY2, PIGO, EFTUD2, POLR1C, GLA, FAM168A, PPM1J, ADH5, SLC36A4, INSIG2, MAPK6, MTMR9LP, TATDN1, GFRA2, PPP1R37, AC004471.1, AAMDC, KIF2C, SH3BGRL3, CSTF2T, KDM4A, ZBTB35, ENSG00000231770,
DRAP1, RNA5SP445, ENSG00000263809, HMGB1, TP53, MCF2L, MFF, NCAPH, LOC101929609, UBXN4, UBXN1, PGS1, ADHFE1, SNX29, TCAP, CALCOCO1, AL356859.1, AC051649.1, TMCC1-DT, AL033528.2, ZNF655, OBI1, ZAR1L, RAD52, AC008735.2,
ENSG00000281010, ZNF25, KIAA0513, TIMM13, DCAF13, ENSG00000253633, PALM, MND1, CRELD1, ZNF787, ARID2, CPE, RNU6-2, WSCD1, SFR1, TRAM1, C19orf81, EMG1-1, ENSG00000268061, EPS15, PACSIN2, USP42, LINC01569, ME2, MCEE,
TBL3, RNU5E-1, XRCC2, FBXO46, STMN1, PSMB4, TBC1D22A, RNVU1-6, TMTC3, NR4A2, MYCBP2, RNU1-5P, TACC3, AGBL5-AS1, MIR3143, TTC41P, TRAF6, TSC22D4, RPL21P25, CARD10, POMGNT1, HSDL2, WWOX, COX6B1, ENSG00000228065,
ENSG00000235790, IFRD1, WBP4, MRPS35, LINC00941, FXR1, SEC61B, VSTM2L, ATP5MK, SMIM2-AS1, HTD2, ATP2B4, RAD9A, SLX4IP, PDGFRA, CZIB, ALG3, ABITRAM, SPTLC1, TMEM69, GLUL, SEC14L4, CCDC38, RPS21-DT, ENSG00000279048,
POLR2C, EGLN3, PPHLN1, CAPZA1, SNU13, MFSD11, AP2S1, FBXW9, DNAJC11, SLC25A37, GNAI2, H2AC20, ENSG00000256164, KMT5B, NTAQ1, H2AC14, NUP54, USP37, NOP10, NPRL2, ZC2HC1A, PLEKHJ1, TAF1D, VWA5B2, GINS1,
TMEM59, THAP10, GUSB, SP6, SMAP1, EXD2, ABCE1, BAG3, AKAP1, ZNF146, RFC2, NDUFA3, AL512488.1, CLPB, STK38L, BSDC1, CCDC77, NDUFA11, CHCHD4, CUTC, NDUFC2, MYG1, SLC25A3, SEL1L, MECR,
MYL6, AC098934.4, LOC124901355, H3C13, SEC22C, LONP2, URGCP, CASZ1, TMEM129, COMMD10, ENSG00000270084, SLC60A2, CFAP20, CD274, ENSG00000258017, EBAG9, TCP1, CRYBG1, BRD9P1, CDKN2AIP, UPF3B, GRSF1, SNORD15A, AC245014.1, ENSG00000226864,
VPS33A, CLEC4OP, SLC27A5, SUCLG2-DT, ENSG00000237166, DRC9, ULBP1, INO80B-WBP1, BUB1B, AQP7, SNORD60, ENSG00000258570, NEBL, RAB11FIP5, ICMT, MRPL40, RBM4B, HOXB6, RNF6, TBC1D30, DDX47, RND1, PPM1D, PAFAH2, FBXO15,
ENSG00000226912, FAM204A, LOC105372988, THAP2, NECTIN2, PNPLA6, POU6F2, UBE2T, SEPTIN2, GUK1, THAP9, MRPS24, PLEKHN1, SLC38A7, LMF2, ENSG00000227671, RN7SL3, KLK6, TPM2, IP6K2, NDRG1, LINC00612, EYA3, GLIPR1L2, DCAF17,
ENSG00000250519, CELSR3, ARHGEF17, CBX8, RBPJ, ADAMTS17, CCDC174, DPP3, CDC20-DT, TMEM91, PSTPIP2, SCTR-AS1, ZNHIT2, SDHAP1, RABGGTA, AGPS, ENSG00000225969, MIR5696, KLHDC10, RNF25, RCC1, ENSG00000120709, DHDH, SAFB, ADIPOR1,
TTC23, EIF4E3, PSMG3-AS1, PLEKHG5, C17orf75, FBXL9P, RNF216, RPRD2, PLA2G6, ITFG2, RIF1, RNF24, VWA8, GEMIN5, TTYH3, PFKFB3, ST3GAL3, RTCA, LINC01990, AC084809.1, RN7SL784P, ZNF225-AS1, NKAPD1, RNVU1-28, RAB30,
ZNF649, CCNT1, AP001062.2, CTCF, CEP89, RPL36A, THRB, MIA3, COG4, TLCD3B, CIB4, RNU6-8, EAPP, STX18, PCBP1-AS1, FANCA, NEK4, ENSG00000244649, EXOC7, ZNF638, TBL1X, ENSG00000224505, QPCTL, GPHRA, PPP1R14B,
INSYN2B, COL27A1, STC2, CBFB, ARRDC3, INKA1, PRR13, DYRK4, SPAG7, PTP4A2, RNMT, CCDC191, KCNJ11, USP34, TRPV2, SET, EMC3, ZNF765, GEMIN6, EIF2B1, DGKD, FZD1, ZCCHC2, RBM12B-DT, NEMF,
GTPBP3, PPID, RBM39, NFE2L1, BTBD19, SCAMP3, HTRA2, ZNF552, ENSG00000267228, MIR4522, SH2D4A, RNA5SP250, TSC22D2, ICE1, ACBD5, RNU4ATAC, CKLF-CMTM1, MT1X, DBF4B, RAD21, RPL18A, ACTR10, ABRAXAS2, ZNF576, RAD17,
EMC7, RGS5, LINC02372, ENSG00000253549, ENSG00000215154, BRD8, U2SURP-AS1, PPP3CB-AS1, BCAS2, NBAS, TANK, SCYL3, SKIC2, TNFRSF10C, ZNF862, ENSG00000281311, PRUNE1, ENSG00000224358, PSCA, MALSU1, ERCC1, DPH6, UBA2, ANKRD11-AS2, CTNND1,
RNF139, TMEM216, GOLM2, TMEM120B, MTMR2, FLYWCH1, CISTR, IBA57, FAM161B, ANAPC5, CATSPERG, RNA5SP443, TMED9, PSMB6, CTPS1, TIA1, ENTPD6, FDXR, COQ8A, PRKCI, RBM4, SOWAHC, ZNF354A, UBXN7, UCHL5,
CDC25C, ZFC3H1, LINC01623, PHC3, LSG1, ZNF721, ZNF428, FAU, PSMC5, ENSG00000256377, ARL2, KRTAP5-14P, RNA5SP166, NDUFS2, ZDHHC18, HSD17B11, FRAT1, ENSG00000166272, TRIB1, ELOVL1, ENSG00000272556, NAA80, C11orf98, EXOSC6, ZNF589,
SLC24A1, DTX4, IL4I1, SART3, WNK1, SNORD101, ZC3H3, AC130343.2, GPHRB, CDKL3, MIDN, ZBTB26, RNF34, SLCO4A1, ENSG00000279840, TTC14, ELF2, ENSG00000233937, ALDH16A1, CACTIN, CIZ1, ENDOG, ENSG00000235944, TRAF7, COPZ1,
TTYH2, TMEM170A, LATS1, ZNF30, WIPI2, SARNP, TUBB4B, ATG5, EEF1AKMT2, SYNE2, TMEM39A, TDP2, HDLBP, KDM5C, PRKAR1A, TSNAXIP1, TAOK2, ENSG00000105988, AC138207.4, SCRN2, RHOA, ZNF106, THAP7, ENSG00000273004, DUSP22,
CDK5R1, ZKSCAN8, HMMR, DAB2, NIPAL3, VMA12, HEMK2, NKIRAS2, FAM86FP, RTTN, PPP1R13L, CACYBP, PLCB4, SYTL1, TRMO, CRLF3, HERC5, CHD2, PRPF8, R3HDM2-DT, GINS4, PPIB, PIGO-AS1, CES2, MAN1B1,
AFTPH, IFT46, TFAP2A, ATXN2L, NFX1, ERAL1, ENSG00000271119, SNORD84, TMEM70, NQO2, ENSG00000223508, EPOR, ENSG00000264070, SETD5, AC243967.3, SNORD54, AOPEP, ENSG00000230021, KLHL12, MIR5695, POLR2H, GOLIM4, IL34, ELAVL1, MRPL47,
GSDMD, HSPA5, TTC21B, RPS6, CARS2, RPL7P3, HEATR1, GTF3C2, EIF3M, TEX2, BKGD, BMF, YIPF3, DDR1, AL365436.2, TIGAR, WDPCP, PRPF38A, THTPA, TCFL5, MRPL24, ARRDC1, AAAS, SND1, STYK1,
RFPL2, DVL2, SHISA5, PTPRA, CCSER1, TRMT44, RPS17, NACC1, PTTG1, SDCBP2-AS1, PKP4-AS1, KCTD21-AS1, ZFAND2B, ZNF609, BRAP, ROR1, BRD4, COL9A2, WDR74, TMEM134, SLC37A4, RNF43, DBI, NUP153, RN7SL815P,
LOC284788, NOL8, NARF-AS2, ZNF56P, CLU, SNF8, ZNF436, STK16, CYC1, DANCR, GLB1L, KRT80, BCKDHA, BABAM2, GZF1, DNAJC17, PDE11A, KDELR1, CDC37L1-DT, ANAPC1, AC004803.1, SNORD59A, BCL2L2, LOC124900193, TMEM161B-DT,
MT-TP, SYMPK, ATP8A1, SEC14L1, FANCD2, S100A10, LRRC14, SAMD14, TGIF1, ENSG00000283299, SOD1, NTHL1, ADGRE2, UBR5, MRPL54, GK5, TAF8, H4C12, VPS53, RBM8A, DNAJC9-AS1, SLC39A6, MEMO1, PSMA1, GOLGA8B,
PPP6R1, ZFPL1, TRUB1, POLD1, PNPT1, NDUFS3, MLH1, TRAJ43, SCAP, ANAPC2, ERLIN2, LRIF1, LOC100128770, CNOT1, HNRNPR, CARD8-AS1, CHD4, UBR1, KAT7, SLC67A2, ENSG00000232412, PAFAH1B3, S100PBP, SNORA21, ENSG00000273299,
NUDT16L2P, DLAT, ENSG00000283234, RPL8, MPHOSPH10, TAF1C, TTF1, ENSG00000254286, SRA1, ENSG00000264920, ASAH2B, BCAP31, ENSG00000275294, AC084211.1, CEP85, ANKRD13A, CCDC97, ZFYVE28, ZSCAN16-AS1, ENSG00000220347, PDE8A, ENSG00000231566, GPN3, STAG3L4, BLVRA,
MVB12A, ZNF547, SLC33A1, FHL2, RNU7-1, ANK1, RRM1, MTMR9, YAE1-DT, CDCA8, VPS41, AL513314.1, CIMIP5, MOK, SHARPIN, ZNF460, AF213884.3, DPH3, H2BC13, ENSG00000105793, LRRC49, RAPGEF6, SCD, ZNFX1, PSMD6,
NONO, BTBD10, CAAP1, RPL23A, RPL9, AFF1, SNORD48, NDUFB10, DEDD, H3C12, ITPR1, FASTKD3, CENPO, MAML3, ENTPD3-AS1, ZNF296, RHOBTB3, TRIT1, FIRRE, PVRIG, PELO, ZSCAN25, SPATA12, TOB1, INTS14,
ORC1, MAP3K20, HNRNPUL2-BSCL2, MEAK7, EP400, AC084346.1, TMEM11, BCL2L2-PABPN1, SERBP1, SEM1, BAZ2A, ST13, CCDC87, SPTY2D1, SRCAP, BCAS3, ATG4B, BPNT1, CD83P1, GABPB1, ZNF207, LETMD1, KDM1A, ALKBH3, DNAJA2-DT,
COMMD3-BMI1, TET2, OMA1, GGA3, AJUBA, EPS8, LMX1B, ILK, NOXO1, CFAP99, AC016738.1, LSM5, HBE1, SVIP, PHC2, C2CD2L, PPP1R2, HCG25, CCDC85A, ZNF574, DPM2, DEPP1, HSPE1-MOB4, EIF2B4, ABCB6,
ALAD, NEDD8, AL359711.2, SMCR8, ENSG00000235021, ITPR1-DT, SPAG9, FRG1HP, CACNA1A, FAM110C, ZC3H4, ZNF566, ENSG00000203546, DDIT3, AC025766.1, TMEM60, EPN1, HYAL3, KLHDC4, DPM1, NOL9, ROGDI, ENSG00000283352, ENSG00000225727, CFAP300,
MIR7-3, H2AC17, TDRD10, CMPK1, MAP2K3, DNTTIP2, MAP4, TYW2, SOX13, ENSG00000168852, DHX38, SF3B6, STK40, ENSG00000255104, BMS1P4, CCDC51, RPL7, PPP6C, MIMS1, ZNF621, GLT8D2, MSANTD3, STK36, IRF9, DCTN6,
DPP9, AP001178.1, SUGT1-DT, ENSG00000265342, ATOX1, PASK, WASL-DT, COMT, PHOSPHO1, AURKAIP1, ENSG00000204860, UBL7-DT, SFN, CRYBB2P1, ENSG00000282988, CCT2, GPR157, ATE1, ZNF107, KIF18A, HYPK, H3P32, GALK2, PPP2R5B, RTEL1,
TRBV13, KSR2, AC051619.8, NUFIP2, SRRM1, NUTM1, SESN2, ECSIT, STK17B, TVP23C, C16orf46, PSTK, ARPC5L, TTC13, ZNF343, ENSG00000280129, POLE3, PSMD12, ANXA2, TSNAX-DISC1, TWNK, ENSG00000223797, NDUFB8, HEXA, FUBP1,
PCDHAC2, AC012313.7, ANKRD17-DT, GRHL2-DT, DNAJC10, SUGT1P4-STRA6LP, THUMPD3, LOC122526780, STK17A, CCT8, PCSK6, PHB1, ENSG00000269388, ACTR6, ENSG00000281501, AL392046.1, TIMM23, ZNF485, LINC02458, CDKN1C, KDM5B, USP43, CCND3, LOC124902453, PNN,
MTHFD2, SNRPD2, ICE2, KCNK5, ENSG00000259641, RAB1B, VCPIP1, GPATCH11, MIR5188, AGAP3, EIF1AD, ARHGEF40, KAT5, LOC124904154, INTS12, ENSG00000272752, PIGT, VTI1A, AARSD1, CCL27, PPP1R15A, ARF3, RNU5B-1, SBNO1, ACSL5,
GTF2H1, CES3, UXT-AS1, STRN, ZMYM5, TBCEL, SSBP2, NFKB2, STAT2, CCDC57, SNRNP70, HIGD2B, LINC03065, RN7SK, PRKCE, LINC01962, ID2, PIGX, FKBP2, FMC1-LUC7L2, PDLIM7, C14orf93, NUP43, SLC25A51, PDZD9,
CHCHD2, STRADB, PLP2, RNF19A, SLIRP-OT1, MTCO3P12, CENPT, ARHGEF7, CLASP2, PSORS1C1, RPL36, ENSG00000251003, MED18, C1orf105, SEC62, NAPEPLD, ROBO3, SDCBP, STAT1, STAG1, FOSL2, UQCC4, AC019131.1, EMC6, MLH3,
CA13, C22orf46P, FAAP20, CHCHD7, FEN1, NDUFC2-KCTD14, SYF2, ENSG00000256950, ADAT2, ENSG00000258674, SIRT1, ENSG00000269921, VPS16, RPL27, VKORC1, ENSG00000223635, SMC3, LIG3, CNPY4, PIBF1, MPHOSPH9, BBIP1, CTU1, CCDC117, VIRMA-DT,
SMIM15, OTUD4, ENSG00000229539, HMGB2, HINT1, CREB3, CETN3-AS1, TMX4, ZNF268, CDC20, CCNH, PALB2, IER3, TBC1D12, ENSG00000250910, MTRR, IER3IP1, SDR42E1, ZNF232-AS1, TNFAIP8, ENSG00000258957, PRSS48, PFKM, EIF1, ENSG00000237854,
GH1, ENSG00000229666, ENSG00000237753, CTDNEP1, YIPF2, ENSG00000283138, PTMA, SPTSSB, HNRNPLL, MRPL44, PATJ, RDH10-AS1, DCDC1, SLC16A6, MRPS17, SNHG8, DHRS1, AC068205.2, NUSAP1, MLST8, ETAA1, AC064807.3, EEF1A1P23, RPL35, CXXC1,
LOC388282, ENSG00000263884, ATP8B3, LINC00680, TMEM248, ELMO1, FERMT2, MAPKAPK5, PUS1, AC092720.1, TM9SF2, AAMP, NDUFA13, TRIP4, ENSG00000124593, AC002470.1, GSS, GORAB, MAPK1IP1L, UTP11, AC010319.3, LZIC, TMEM14B-DT, SRSF10, ZDHHC12,
ENSG00000258311, XPO1, KIAA1191, ZMPSTE24, UBE2M, RNF213-AS1, ZFAND6, BICDL2, RNF123, IL12A, ZNF385A, HIPK1, ENSG00000245526, MTBP, TBC1D20, ENSG00000273106, TBCC, U2AF2, TLCD1, HDAC7, CHCHD1, C11orf58, PAPOLA, OTUD6B, CSK,
AC012313.9, BORCS8, THOC6, HOOK1, OCIAD1, ITGA5, PIP5KL1, ENSG00000255439, TRMT1, CEP350, UBC, SLC35A3, RNA5SP71, MAN2C1, LAMTOR4, MED21, TTC33, MIA2-AS1, H2AC12, FASN, DAB1, ZNF221, CCDC144CP, NUDT16L1, NEK2,
RNA5SP452, AQR, C9orf43, TRAV8-3, PPP1R16A, STN1, ZNF780A, ZNF761, DHX33, RDH14, PRICKLE3, FAN1, PRKG2-AS1, BX284668.6, TBCB, SFT2D1, CACHD1, H2BC18, NUDCD3, CHAMP1, ZNF596, NDUFA6-DT, ABT1, OCIAD2, ENSG00000237298,
POLR2E, PWWP3A, MRPL21, NFKBIL1, LOC124901405, POLG2, EDC4, GOSR2, SREBF1, SERTAD3, CMC2, ARMC1, CALR3, POLL, RND2, CDKAL1, AP005264.1, SNORD43, BCL11B, C16orf95, ENSG00000272647, AC139887.1, LINC02236, PPP2R5E, TMBIM6,
RPL31, BNIP1, RTN3, ENSG00000256966, PARGP1, CRBN, EIF3F, INPP5F, SEMA3A, ZNF490, MRPS25, LEMD2, FHIP1A-DT, ATP5PD, BECN1, DYNC1I2, FRG1-DT, ZSWIM1, ENSG00000260342, CYB561D2, CNNM2, CCT6B, WFDC10A, USP22, PSMD11,
SOX9, MRPL52, ENSG00000244619, VAC14, MFN1, NR1H2, AC124276.1, GNL2, WRAP53, ENSG00000248652, H2AX, PRR3, OIP5, RPL10, TFAM, HOXB9, TMC4, RCHY1, UROS, PRR14L, BCO2, ARL16, EIF2B3, SRP72, RPL19,
LINC00471, METTL4, TSC1, RPS6KB1, NECAP2, RAB3GAP1, COQ4, AKNAD1, NFXL1, SLC12A2, C19orf53, PFKFB2, CCAR2, DSCAML1, ARMC8, PIPOX, FRA10AC1, ENSG00000124224, PACRGL, ZFPM1, CREB3L4, AC125613.1, RO60, DXO, MRPS10,
DYNC2LI1, EXOG, TIMM29, SPTAN1, DENND4A, ENSG00000273734, WDR27, LYPLAL1-DT, COPS8-DT, GSR, RNU6-1276P, TNFRSF10A-DT, GPATCH2, MCM2, SH3GL1, ENSG00000234509, C5orf34, MIX23, LIMS1, COX16, AP1G1, SERTAD2, UQCRH, ALAS1, ENSG00000270316,
KYAT1, PNISR, ENSG00000237980, MAD2L1BP, VPS9D1, ZNF776, PKP3, KLF2-DT, KRT7, H2AC25, GABPA, GPRC5D-AS1, XPO5, CZIB-DT, ZNF181, AC131212.1, B3GALNT2, GALNT9, NUP42, ELP5, ACSL3, POGLUT1, ENSG00000271918, SNHG4, PAIP2,
SNHG25, SS18, PSMB1, GRHL2, TNRC6C-AS1, ENSG00000258465, SH2D5, ENC1, EIF4A2, ENSG00000228917, SNORD1C, NDUFA9, SORBS3, SLC30A6, H3C9P, H3P34, LIG4, MAP3K13, TCTA, TM4SF19-AS1, OGT, POFUT3, ENSG00000272146, FTH1, IGLV1-51,
RPF1, U2SURP, PPP1CB, MIR194-2HG, SELENOM, RBBP5, UNC5B-AS1, AL080276.2, ISY1, PPM1H, SLC22A8, CDK4, PPP2R3A, KCNJ12, MAPK14, CABIN1, ENSG00000255819, ANXA4, WWTR1, CTHRC1, ADPGK, PHLDB2, MCCC2, TMEM50B, NORAD,
ENSG00000224157, TMEM43, AL356488.2, ZBBX, PROSER1, KMT2A, KCNH1, TCAM1P, KIF20A, ENSG00000105889, DNAJC27-AS1, NEU1, ADGRF1, ITGB1, RICTOR, AC002310.4, IKZF5, MAP1LC3B, GRK4, FSIP1, CPEB2-DT, YTHDC2, ENSG00000240790, GPR19, CHN2,
PPM1L, EDRF1-DT, AL360012.1, ATP8B1, ABCA15P, CHMP4A, NOP53, ATP6V1F, CTAGE10P, ENSG00000250222, ATG101, ENSG00000250061, SUPT4H1, ZNF324, OVOL1-AS1, OAT, UBE2W, AC073263.2, PSMD1, FAM114A2, RMND1, AL451085.1, TRIM65, ENSG00000256206, SKP2,
KARS1, XRRA1, OSBPL7, KLHL21, SYN3, PEX1, TOLLIP, RPS24, DCAKD, BCCIP, TTC4, PGBD2, NARS2, SLC9A1, HSD3B7, TOB2, TJP1, LINC02268, LINC01315, ZNF225, FEM1A, C19orf25, RCE1, PDP1, INTS7,
SPNS2, TAF13, ACVR1C, R3HDM2, FBXL17, TMEM126B, TPRA1, ENSG00000245904, ZKSCAN1, LDHA, SPRY4, METAP1D, SYNCRIP, OPA1, ILDR1, MT2A, TMEM267, DYNC2I1, HIVEP3, ENSG00000271853, ZNF573, RPS3, PLCD3, ATP5F1C, SAR1A,
PDCD6IP, SEMA3G, AC114489.1, CEP63, DNAJC30, RNVU1-26, LACTB, CCDC25, MYC, BCL2L13, GOSR1, TENT5B, EP300, AC008686.1, ENSG00000261423, NAGPA, ENSG00000256861, ZNF271P, ZNF248, BTC, C9, RUVBL1, BOLA1, DIAPH1, LAMTOR2,
CCNG2, GTF2H3, RPP14, ODAD4, Metazoa_SRP, DNAJC25-GNG10, TRIAP1, TYW1, ENSG00000267110, FBXL16, FAAH, TRAK2, AC022706.1, LRP4-AS1, FNDC3B, ATP6V1G2, CUL2, FOSL1, ZNF326, SLC35B4, NR2C2, LINC01637, ARRB2, FXYD5, ENSG00000278952,
LINC01140, TNFRSF6B, ENSG00000230866, SUCLA2-AS1, TPRKB, LTV1, LMTK2, TTC5, TMEM132A, TAF4, PCBP2, FBXO34, RNVU1-27, AP003068.1, ENSG00000167774, PCIF1, PLXNB2, CHAC1, TPM3, ICMT-DT, RRM2, RALA, UBA6, FOXK2, RPN2,
ENSG00000271991, TRIB3, HAT1, AC097372.1, AC103724.3, FITM2, TXN2, HOMER1, ADPRHL1, SNORD26, PPP1R12C, TOE1, PINX1, SLC30A6-DT, INTS6-AS1, CHMP2A, ZNF410, ENSG00000244879, CCNI, ENSG00000271040, ENSG00000262099, HS2ST1, KIF21A, CDK13, AP004609.3,
STARD3NL, CORO1A, KBTBD6, PARG, ENSG00000253552, SUGCT, MRPS7, ZNF805, DNAAF5, EPC1, GNG7, PET117, TMEM179B, AP1M1, WHR1, DOP1A, UBXN8, TRIP12, ENSG00000257379, MALAT1, SPPL3, SRM, DYNC1LI1, CDKN1A, KRABD2,
ARMH3, ANKRD10, ZCCHC17, PRPF18, DCUN1D5, ENSG00000204709, RARS1, CNIH1, ANKRD40, EFCAB5, FSD1L, LOXL2, C4orf33, MIR4530, TRAJ44, CYB5D1, ADAR, OIP5-AS1, GPATCH8, CBLN3, CWC22, SUPT16H, THOC2, CPAP, COX5A,
LNPK, LRP12, MRNIP, ZC3H10, RNF19B, ENSG00000259060, FA2H, IQCH-AS1, PTGES3, GHITM, BBS7-DT, PLK2, NFYB, ADGRG7, EIF2AK3-DT, AKAP12, ARPP19, LAS1L, ENSG00000233902, RPL28, AURKB, SEC11A, SEC24A, STUM, PSMD5,
MATR3, ENSG00000181135, ENSG00000282996, DUSP5, CDK5RAP3, MAPKAPK5-AS1, PIKFYVE, PPP4R3A, AC245014.3, CDCA7L, ISG20L2, QTRT2, RPL23, HYCC1, TCEA1, ENSG00000250666, ZER1, PARP6, STRA6, RAE1, RPS23, SHF, GFM2, AC134349.1, SOX9-AS1,
NAA15, MYEOV, ENSG00000205622, KIF15, PA2G4, RPSA, RAB35-AS1, KPNA5, CNST, DNAJC19, THOC1, CALM1, ENSG00000236021, AC074044.1, AASDH, PDRG1, RNA5SP21, RPS6KB2, LIMD1, NDUFA2, PCMTD1, USPL1, KIF20B, ZNF317, AREL1,
GNL1, ZNF778, NELFE, RPL37, NCBP2AS2, QRSL1, MED24, AC004895.1, CCDC125, IPO7, RPS20P29, RRP9, DDX5, HADHB, ENSG00000252211, RMDN1, ZNF23, GPRC5A, ZNF292, TTC32, MIR3912, ENSG00000273179, ZNF580, IFNAR1, MSL1,
ENSG00000281126, LINC01347, RER1, MRO, LINC01910, ENSG00000269961, LOH12CR2, UBA6-DT, PTEN, PIH1D2, LYAR, FAM229B, SPOCD1, RPRD1A, GLUD1P3, ENSG00000270024, SLC38A10, MKS1, ULK4, UQCRQ, YWHAZ, ENSG00000212127, RPTOR, TMT1B, PHLPP1,
RPL3, B4GALT4, PRH1-PRR4, PBX2, SP1, GARNL3, ABLIM3, EIF3J, TMEM258, PRDX1, AK6, H4C16, MCM8, MLF2, MIR4999, NES, H2AC7, ZNF587, APOOL, VPS33B-DT, SNORA13, NUDCD2, ETHE1, HDAC4, PFDN5,
MATN1, ZNF213, TBX3, APIP, ARHGEF1, NLE1, WASHC2FP, NBN, BIRC3, CSTPP1, MUC6, LAMP1, EIF4G2, ENSG00000269749, PCNX4-DT, CCDC43, PPP1R14B-AS1, SEC23IP, DNAJC8, SCAT1, RNU11, PARP3, TOR1AIP1, ENSG00000255835, MED17

Factor: RNGTT (RNA guanylyltransferase and 5'-phosphatase)
